Pierpont syndrome
Mus musculus, Rat Genome Database disease ontology annotations

An autosomal dominant intellectual developmental disorder that is characterized by distinctive facial characteristics, especially when smiling, plantar fat pads, and other limb anomalies and that has material basis in heterozygous mutation in the TBL1XR1 gene on chromosome 3q26.

Identifier: DOID:0081362
Synonyms: Plantar lipomatosis-facial dysmorphism-developmental delay syndrome; Plantar lipomatosis, unusual facies, and developmental delay; Plantar lipomatosis-unusual facies-developmental delay syndrome; PRPTS
Parent terms: is a autosomal dominant intellectual developmental disorder; is a syndrome; is a lipomatosis; is a Facies; is a Developmental Disabilities
Evidence codes: IAGP association of genotype and phenotype; ISO sequence orthology

Genes annotated directly (1):
- Tbl1xr1 (Tbl1x/y related 1): IAGP from MouseDO; ISO from CTD; ISO from OMIM; 1 more
